Organism: Homo sapiens
Source: DisGeNET, curated associations
Class: Disease or Syndrome

Associated genes (4):
- CYP7B1 (cytochrome P450 family 7 subfamily B member 1): score 0.30; CTD; 1 papers
- TECPR2 (tectonin beta-propeller repeat containing 2): score 0.30; CTD; 1 papers
- PQBP1 (polyglutamine binding protein 1): score 0.30; CTD; 1 papers
- PNPLA6 (patatin like domain 6, lysophospholipase): score 0.30; CTD; 1 papers

Disease: X-Linked, Spastic Paraplegia, Hereditary
UMLS: C0751605
